GO term: hippo signaling
Species: Danio rerio
Database: Gene Ontology annotations
Description: An intracellular signaling cascade that starts with the activation of hippo (STK4/MST1 and STK3/MST2 in mammals and hpo kinase in Drosophila). Hippo then phosphorylates LATS1/2, which in turn phosphoylates the transcriptional co-activator YAP1 (yki in Drosophila), leading to its cytosolic retention and/or degradation.
Identifier: GO:0035329
Synonyms: hippo signal transduction; hippo signaling pathway
Parent terms: is a intracellular signal transduction
Aspect: biological process
Evidence codes: IBA biological aspect of ancestor; IEA electronic annotation; IMP mutant phenotype; ISS sequence or structural similarity; TAS traceable author statement

Genes annotated directly (4):
- lats2 (large tumor suppressor kinase 2): involved in, TAS PMID:29809141; IBA; IEA
- yap1 (Yes1 associated transcriptional regulator): involved in, TAS PMID:29809141; IBA
- stk3 (serine/threonine kinase 3 (STE20 homolog, yeast)): involved in, ISS; IBA
- vgll4b (vestigial-like family member 4b): acts upstream of or within, IMP PMID:24560909

Genes annotated directly: involved in, IBA (4):
amotl2a, amot, amotl1, amotl2b

Genes annotated directly: involved in, IEA (5):
- tead1a (TEA domain family member 1a)
- tead1b (TEA domain family member 1b)
- tead3a (TEA domain family member 3 a)
- tead3b (TEA domain family member 3 b)
- tead4 (TEA domain transcription factor 4)
